# Telangiectasia macularis eruptiva perstans

Organism: Homo sapiens
Source: Human Phenotype Ontology gene annotations

Genes with this phenotype in their diseases (1):
- KIT (KIT proto-oncogene, receptor tyrosine kinase): Cutaneous mastocytoma (ORPHA:79455, very rare); cutaneous mastocytosis (OMIM:154800)

Identifier: HP:0007583
Parent terms: is a Telangiectasia
